Organism: Homo sapiens
Source: ChEA3 tissue library, osteoblast
Content: genes co-expressed with the factor in samples of this tissue

Co-expressed genes (300):
MT1CP OR5M11 RP11-548K12.5 RP11-712C7.2 PRYP6 RP11-439I14.3 RP11-492C2.1 AC017080.1 CTD-2269E23.4 CTD-3066C23.1 OR9M1P TMEM207 ZNF736P11Y IGKV1D-35 TAS2R60 CTD-2197M16.1 AC005741.2 AC098592.7 RP11-1085N6.1 RP11-31H5.1 RPL23AP76 BDH2P1 OR1N1 SELENOWP1 NKX1-2
UGT1A12P NACAP5 LL0XNC01-73E8.1 AC063976.2 MTND5P17 FAM236A CTD-2526A2.6 ASB10 PHF2P2 RP11-478B9.3 RP11-524C21.1 KRT8P1 CTD-2122P11.1 RP11-1053O12.1 RP11-38J22.2 GKN2 RP11-57C19.6 RPS3AP4 RP11-131M6.1 ABBA01000934.1 NPY TRAJ1 CH507-210P18.3 MTCO1P14 RPL23AP41
DPP3P1 KIR3DL1 OLIG2 LHX1 JPH1 RP11-688D15.1 RP11-632K20.8 RP11-237P21.1 DES COL11A2P1 RP11-1084J3.1 SLAMF1 RP11-537H15.4 HMX1 E2F6P1 RP11-248J23.5 RP11-597A11.3 CTD-2315A10.1 MYCL CDK2AP2P2 KBTBD11-OT1 RP11-109L13.1 RPL7AP69 GALNT13 MPO
PITX3 XIRP2 SETP11 CBFA2T3 RP11-129O7.2 ARSDP1 LHX6 MYOG LBX1 BHLHE23 CARD18 GRPEL2P3 IGHV7-81 IGLC3 OR2AT2P OR7E163P RP11-273P3.1 RP11-63E5.1 SCGB1C1 TRDV2 CDX2 SP9 SUMO2P13 CIR1P2 POU4F1
RPL21P50 MAGEB6 UTF1 SFRP5 PRR18 RPL18AP8 RP11-529A4.12 BSNDP3 MYL1 YWHAZP7 CST9 ASB5 BMP7 WSCD1 SLC17A6 WT1 ELAVL2 PAX7 BECN2 NCAPGP2 RP5-892G5.2 ADGRB1 MEPE NES L1CAM
C6orf15 PRAME PRDM13 BPIFA1 GATA5 IRS4 UNCX GAGE12C GAGE12D MAGEB2 RP11-408E5.4 RPL7P3 AC006548.26 AC073464.11 AP000362.1 CASP1P1 CH17-60O17.1 CH17-60O17.4 CTD-2272G21.1 CTD-2526L21.2 CTD-2587H24.4 CTD-2651B20.2 CYP4F32P DUX4L10 DUX4L11
DUX4L14 DUX4L15 ENSAP3 FAM8A3P FGFR1OP2P1 GKN3P HBZ HMGB1P29 IGHV3-42 IGHV3-79 IGLV3-29 IGLV7-46 KRTAP8-2P LA16C-349E11.1 MGAT2P1 MRPL50P1 MTCO2P4 MYCLP2 NCOR1P3 OR8S21P PPP1R26P3 PPP1R2P5 RP1-66C13.4 RP11-1149M3.2 RP11-130N24.2
RP11-16F15.4 RP11-179A10.3 RP11-197B12.1 RP11-294C11.11 RP11-294C11.3 RP11-300I6.5 RP11-366M4.14 RP11-432M8.19 RP11-544M22.3 RP11-636N17.1 RP11-983G14.2 RP4-607J2.1 RPP40P2 SSR1P2 TRBV12-2 TRIM43CP TRIM51BP UGT1A5 USP17L12 USP17L21 VDAC1P12 VN1R91P OR2W3 SHD FCER1A
MYOD1 VGLL2 RP6-24A23.6 MYF5 OR10R3P XAGE1A SMYD1 BEND4 ACTC1 RP11-320N7.1 F13A1 CAMKV RAPSN AC006022.4 AF238380.8 FAM166AP1 FGF4 FIGLA IL6RP1 MS4A13 OR7E83P RP11-230C9.1 RP5-1100H13.3 RP5-831C21.1 SPIC
TRIM49D1 YY1P1 TNNI1 AC004129.9 GPR179 RPL23AP46 WNT3A RP1-302G2.5 MYH7 ACTB POU3F2 CHRND MYBPC1 MYMK GABRA3 TAC3 MYL11 CDH15 SOX21 RBM24 ADGRA1 MNX1 KCNH2 NPY5R HEY1
NKX2-1 TMEM132E MYL2 PAGE2 ALPK3 ARPP21 FNDC5 NOP56P2 HOXB6 DLL1 HOXB8 NRAP CKM CHRNA1 KCNQ2 SGCA MSTN AVPR2 KLHL41 AHCYP3 MYF6 NGFR SBK2 SPTBN2 SOX8
GZMB MYO18B KLK8 IGFBPL1 ACTA1 TNNC1 HOXB5 HMGN3P1 EPHA7 HJV NWD2 UTS2R TUBB8B NKX2-4 NNAT CT45A10 RP11-775A1.2 TMEM235 FXYD6 PRRT4 MMP9 TNFRSF13C SAGE1 RP11-723C11.2 MYO3A

Transcription factor: OLIG1 (oligodendrocyte transcription factor 1)
